# SLC9A3

Organism: Homo sapiens
Source: miEAA, miRTarBase mature

microRNAs (17):
- hsa-miR-1199-3p
- hsa-miR-1228-5p
- hsa-miR-1302
- hsa-miR-132-5p
- hsa-miR-2277-3p
- hsa-miR-2277-5p
- hsa-miR-3191-3p
- hsa-miR-3960
- hsa-miR-4298
- hsa-miR-4467
- hsa-miR-4634
- hsa-miR-4706
- hsa-miR-4749-5p
- hsa-miR-541-3p
- hsa-miR-654-5p
- hsa-miR-6786-5p
- hsa-miR-8072
